Organism: Homo sapiens
Source: Harmonizome dataset HPO Gene-Disease Associations
Set type: phenotype
Association: gene-phenotype associations by mapping disease genes to disease phenotypes
Measurement: association by data aggregation

Genes (179):
ACVR2B, ADAMTS10, AKT3, AMER1, ANKRD11, ARHGAP31, ARVCF, ARX, ASXL1, ATRX, B3GALT6, B3GLCT, BAZ1B, BCOR, BCR, BPNT2, CACNA1D, CANT1, CCBE1, CCDC22, CCND2, CD96, CEP290, CEP57, CHD7,
CHRM3, CHST14, CHST3, CITED2, CLIP2, COL11A2, COL2A1, COMT, CREBBP, CRKL, DDX11, DHCR7, DSE, DSG1, DTNA, DYNC2I1, ECE1, EFTUD2, ELN, EOGT, ERBB3, ESCO2, EVC, EVC2, FADD,
FBN1, FBN2, FGFR2, FIG4, FLNB, FOXC2, FOXF1, FTO, GATA3, GATA4, GATA6, GDF1, GDF3, GDF6, GJA1, GLA, GLI3, GP1BB, GPC3, GPC4, GPC6, GTF2I, GTF2IRD1, HCCS, HDAC8,
HIRA, HOXA13, HOXD13, HRAS, HYLS1, IFT172, IGBP1, JAG1, KANSL1, KAT6B, KMT2D, KRAS, LBR, LIMK1, LRP2, LRP5, LTBP2, MAPK1, MED12, MEIS2, MEOX1, MGAT2, MGP, MKKS, MPLKIP,
MTFMT, MYL2, NAA10, NEK1, NIPBL, NKX2-5, NODAL, NOTCH2, NR2F2, NSD1, NSDHL, PALB2, PEX1, PEX10, PEX11B, PEX12, PEX13, PEX14, PEX16, PEX19, PEX2, PEX26, PEX3, PEX5, PEX6,
PHGDH, PIEZO2, PIGL, PIK3CA, PIK3R2, PORCN, PQBP1, PTPN11, RAB23, RAD21, RARB, RBM8A, RFC2, RIT1, ROR2, RPL15, RPL35A, RPS19, SALL1, SALL4, SEMA3E, SHANK3, SHOC2, SKIC3, SLC19A2,
SLC29A3, SMC1A, SMC3, SMN1, SNX3, SOS1, SOX2, STAMBP, STRA6, SYNE1, TBL2, TBX1, TBX3, TBX5, TCTN3, TFAP2B, TP63, TTC7A, UBR1, UFD1, UMPS, VIPAS39, VPS13B, VPS33B, WASHC5,
WT1, XYLT1, ZEB2, ZIC3

Gene set: abnormality of the ventricular septum
An abnormality of the interventricular septum. (Human Phenotype Ontology, HP_0010438)
Link: http://compbio.charite.de/hpoweb/showterm?id=HP:0010438
